Organism: Schizosaccharomyces pombe
Source: PomBase single-locus phenotype annotations

Genes whose perturbation gives this phenotype (32):
- cdr2 (serine/threonine protein kinase Cdr2): cdr2+ (wild_type, Overexpression, Other) PMID:35082773; cdr2+ (wild_type, Overexpression, microscopy) PMID:36574843
- mak1 (phosphorelay sensor kinase Mak1): mak1::ura4 (disruption, Null, microscopy) PMID:11179424
- ypa2 (serine/threonine-protein phosphatase 2A activator 2): ypa2delta (deletion, Other) PMID:22267499; ypa2delta (deletion, microscopy) PMID:22267499
- SPOM_SPNCRNA.819 (ncRNA): SPNCRNA.819delta (deletion, microscopy) PMID:34984977
- clp1 (Cdc14 family protein phosphatase Clp1): clp1delta (deletion, microscopy) PMID:23697806
- wee1 (protein kinase Wee1): wee1-50 (amino_acid_mutation, Not assayed or wild type, microscopy) PMID:30806623
- rad3 (ATR checkpoint kinase Rad3): rad3-D2249E (amino_acid_mutation, Overexpression, microscopy) PMID:8978690
- dml1 (GTPase dml1): dml1delta (deletion, microscopy) PMID:23697806
- mas5 (DNAJ domain-containing protein Mas5): mas5delta (deletion, microscopy) PMID:15797925
- shk1 (PAK-like kinase Shk1): shk1-K415R (amino_acid_mutation, Not assayed or wild type, microscopy) PMID:11972773
- fkh2 (DNA-binding forkhead transcription factor Fkh2): fkh2-PESTmut (partial_amino_acid_deletion, Not assayed or wild type, microscopy) PMID:22451489; fkh2delta (deletion, microscopy) PMID:15302827; fkh2delta (deletion, microscopy) PMID:25908789; 1 more
- SPOM_SPNCRNA.989 (ncRNA): SPNCRNA.989delta (deletion, microscopy) PMID:34984977
- pka1 (cAMP-dependent protein kinase catalytic subunit Pka1): pka1delta (deletion, microscopy) PMID:23697806
- sak1 (DNA-binding transcription factor Sak1): sak1+ (wild_type, Overexpression, microscopy) PMID:25908789
- pck2 (protein kinase C Pck2): pck2delta (deletion, microscopy) PMID:11263963
- cyr1 (adenylate cyclase): cyr1delta (deletion, microscopy) PMID:7498728; cyr1delta (deletion, microscopy) PMID:23843946
- SPOM_SPCC18.17C (proteasome non-ATPase regulatory subunit): hsm3delta (deletion, microscopy) PMID:23697806
- zfs1 (zinc finger protein): zfs1delta (deletion, microscopy) PMID:23697806
- pyp1 (protein tyrosine phosphatase Pyp1): pyp1delta (deletion, microscopy) PMID:23697806
- loz1 (zf-C2H2 type transcription factor): loz1+ (wild_type, Overexpression, microscopy) PMID:23695302
- wat1 (TOR complex subunit Wat1): wat1delta (deletion, Co-immunoprecipitation experiment) PMID:36481249
- sol1 (SWI/SNF complex subunit Sol1): sol1delta (deletion, microscopy) PMID:23697806
- cpc2 (40S ribosomal protein RACK1): cpc2+ (wild_type, Overexpression, microscopy) PMID:23843946
- plb1 (lysophospholipase 1): plb1delta (deletion, microscopy) PMID:12715160
- cdc2 (cyclin-dependent protein kinase Cdk1/Cdc2): cdc2-T14A (amino_acid_mutation, Not assayed or wild type, microscopy) PMID:7626804
- sck2 (serine/threonine protein kinase S6K family Sck2): sck2delta (deletion, microscopy) PMID:24463365
- ppa2 (serine/threonine protein phosphatase PP2A catalytic subunit Ppa2): ppa2delta (deletion, microscopy) PMID:23697806; ppa2delta (deletion, microscopy) PMID:22267499; ppa2-D70N (amino_acid_mutation, Not assayed or wild type, microscopy) PMID:22267499
- tsc2 (Rheb GAP, tuberin Tsc2): tsc2delta (deletion, microscopy) PMID:17179073
- pyp2 (protein tyrosine phosphatase Pyp2): pyp2delta (deletion, microscopy) PMID:23843946
- tor2 (TORC1 serine/threonine protein kinase Tor2): tor2-L2048S (amino_acid_mutation, Not assayed or wild type, Co-immunoprecipitation experiment) PMID:36481249
- ace2 (DNA-binding transcription factor Ace2): ace2+ (wild_type, Overexpression, microscopy) PMID:23695302
- mcs4 (response regulator Mcs4): mcs4+ (wild_type, Overexpression, microscopy) PMID:9383051; mcs4-D412N (amino_acid_mutation, Not assayed or wild type, microscopy) PMID:11179424

Further genes annotated to more specific terms (52):
- act1 (actin)
- alp41 (GTP-binding protein involved in beta-tubulin folding Alp41)
- atf1 (Atf-CREB family transcription factor Atf1)
- cbf11 (DNA-binding transcription factor, CBF1/Su(H)/LAG-1 family Cbf11)
- cbf12 (DNA-binding transcription factor, CBF1/Su(H)/LAG-1 family Cbf12)
- cdc25 (protein tyrosine phosphatase Cdc25)
- cdr1 (serine/threonine protein kinase (NIM1 family) Cdr1/Nim1)
- cig2 (G1/S-specific B-type cyclin Cig2)
- cka1 (serine/threonine protein kinase Cka1)
- efm2 (methyltransferase Rrg1)
- git1 (C2 domain protein Git1)
- git3 (G-protein-coupled receptor Git3)
- git5 (G protein beta subunit Git5)
- git7 (co-chaperone Git7)
- gls1 (glucosidase I Gls1)
- gpa2 (heterotrimeric G protein alpha-2 subunit Gpa2)
- gpt1 (UDP-glucose--glycoprotein glucosyltransferase Gpt1)
- gyp3 (GTPase-activating protein Gyp3)
- hhp2 (serine/threonine protein kinase (CK1 family) Hhp2)
- hsp9 (lipid-binding protein Hsp9)
- hsp90 (Hsp90 chaperone)
- int6 (translation initiation factor)
- lac1 (sphingosine N-acyltransferase Lac1)
- lkh1 (dual-specificity)
- mei4 (DNA-binding forkhead transcription factor, meiotic Mei4)
- mob2 (protein kinase activator Mob2)
- nif1 (SEL1/TPR repeat protein, protein kinase inhibitor Nif1)
- nud3 (nuclear movement protein nudc)
- pab1 (serine/threonine protein phosphatase PP2A regulatory subunit B-55 Pab1)
- pab2 (poly(A)-binding protein Pab2)
- par1 (serine/threonine protein phosphatase PP2A regulatory subunit B-56 Par1)
- plo1 (Polo kinase Plo1)
- pom1 (DYRK family cell polarity protein kinase Pom1)
- pos1 (protein Pos1)
- ppk18 (serine/threonine protein kinase Ppk18)
- prp2 (U2 small nuclear RNA auxiliary factor small subunit, U2AF-59)
- ptc3 (protein phosphatase PP2C catalytic subunit Ptc3)
- pyp3 (protein tyrosine phosphatase Pyp3)
- rad24 (14-3-3 protein Rad24)
- rax2 (cell polarity factor Rax2)
- rnc1 (RNA-binding protein Rnc1)
- sgf73 (SAGA complex deubiquitinating submodule subunit Sgf73)
- skb1 (protein arginine N-methyltransferase Skb1)
- ski3 (Ski complex TPR repeat subunit Ski3)
- snf22 (SWI/SNF ATP-dependent chromatin remodeler Snf22)
- snf5 (SWI/SNF complex subunit Snf5)
- SPOM_SPAC27E2.03C (Obg-like ATPase)
- SPOM_SPBC409.08 (spermine family transporter)
- srk1 (MAPK-activated protein kinase Srk1)
- ssp1 (calcium/calmodulin-dependent (CaMKK) protein kinase Ssp1)
- sty1 (mitogen-activated protein kinase Sty1)
- wis1 (mitogen-activated protein kinase kinase Wis1)

Phenotype: viable small vegetative cell
A cell morphology phenotype in which a vegetatively growing cell is viable but has an abnormally low volume. Note that small viable cells may result from a cell cycle size regulation defect.
Identifier: FYPO:0000648
Synonyms: small viable vegetative cell; viable small cell during vegetative growth
Parent terms: is a small vegetative cell; is a viable vegetative cell
Child terms with annotated genes: viable small vegetative cell with normal cell growth rate (63); viable small vegetative cell with slow cell growth (2)
